GO0048873 homeostasis of number of cells within a tissue
Homo sapiens, miEAA, miRWalk GO mature

microRNAs (69):
hsa-miR-29c-3p, hsa-miR-1-3p, hsa-miR-181b-5p, hsa-miR-31-5p, hsa-miR-222-3p, hsa-miR-455-3p, hsa-miR-148b-3p, hsa-miR-1301-3p, hsa-miR-196b-5p, hsa-miR-24-2-5p, hsa-miR-375-3p, hsa-miR-195-5p, hsa-miR-122-5p, hsa-let-7a-5p, hsa-miR-148a-3p, hsa-miR-34b-5p, hsa-miR-150-5p, hsa-miR-136-5p, hsa-miR-339-5p, hsa-miR-504-5p, hsa-miR-16-5p, hsa-miR-29b-3p, hsa-miR-130b-3p, hsa-miR-449a, hsa-miR-505-3p,
hsa-miR-181d-5p, hsa-miR-125b-5p, hsa-miR-744-5p, hsa-miR-98-5p, hsa-miR-221-3p, hsa-miR-30c-5p, hsa-miR-186-5p, hsa-miR-200c-3p, hsa-miR-181c-5p, hsa-miR-103a-3p, hsa-miR-30b-5p, hsa-let-7e-5p, hsa-miR-130a-3p, hsa-miR-143-3p, hsa-miR-15a-5p, hsa-miR-153-3p, hsa-miR-335-5p, hsa-miR-15b-5p, hsa-miR-30a-5p, hsa-miR-96-5p, hsa-miR-181a-5p, hsa-miR-215-5p, hsa-miR-877-3p, hsa-miR-630, hsa-miR-24-3p,
hsa-miR-20a-5p, hsa-miR-34b-3p, hsa-miR-29a-3p, hsa-miR-296-5p, hsa-miR-429, hsa-miR-182-5p, hsa-miR-192-5p, hsa-miR-26b-5p, hsa-miR-7-5p, hsa-miR-200b-3p, hsa-miR-365a-3p, hsa-miR-451a, hsa-miR-17-5p, hsa-mir-186, hsa-miR-34a-5p, hsa-miR-204-5p, hsa-miR-21-5p, hsa-miR-34c-5p, hsa-miR-615-3p
